Organism: Drosophila melanogaster
Source: Gene Ontology annotations
Aspect: biological process
Evidence codes: IBA biological aspect of ancestor; IGI genetic interaction; IMP mutant phenotype

Genes annotated directly (5):
- alpha-Cat (alpha Catenin): involved in, IMP (part of dorsal closure, amnioserosa morphology change) PMID:27831494
- cindr (CIN85 and CD2AP related): involved in, IMP PMID:18362180
- PDZ-GEF (PDZ domain-containing guanine nucleotide exchange factor): involved in, IGI with Rap1 PMID:16399083
- Rap1 (Rap1 GTPase): involved in, IGI with PDZ-GEF PMID:16399083
- Tbcd (Tubulin-binding cofactor D): involved in, IBA

Further genes annotated to more specific terms (16):
Amph, aPKC, arm, baz, crb, kirre, Klf15, kst, par-6, pyd, scramb1, scrib, sdt, shg, sns, Src64B

GO term: adherens junction assembly
The aggregation, arrangement and bonding together of a set of components to form an adherens junction. An adherens junction is a cell-cell junction composed of the epithelial cadherin-catenin complex at which the cytoplasmic face of the plasma membrane is attached to actin filaments.
Identifier: GO:0034333
Synonyms: adherens junction formation
Parent terms: is a cell-cell junction assembly; is a adherens junction organization
Child terms with annotated genes: nephrocyte diaphragm assembly (7); zonula adherens assembly (9)
